microRNA set: positive regulation of endothelial cell chemotaxis by VEGF-activated vascular endothelial growth factor receptor signaling pathway (GO:0038033)
Species: Homo sapiens
Database: miEAA, GO Annotations indirect mature

microRNAs (171):
hsa-let-7b-5p, hsa-miR-1-3p, hsa-miR-1-5p, hsa-miR-101-3p, hsa-miR-101-5p, hsa-miR-106a-5p, hsa-miR-106b-5p, hsa-miR-107, hsa-miR-1227-3p, hsa-miR-1236-3p, hsa-miR-1252-3p, hsa-miR-125a-3p, hsa-miR-125a-5p, hsa-miR-126-3p, hsa-miR-126-5p, hsa-miR-1277-5p, hsa-miR-1293, hsa-miR-133a-3p, hsa-miR-134-5p, hsa-miR-140-5p, hsa-miR-141-5p, hsa-miR-145-5p, hsa-miR-147a, hsa-miR-150-5p, hsa-miR-15a-5p,
hsa-miR-15b-5p, hsa-miR-16-1-3p, hsa-miR-16-5p, hsa-miR-17-3p, hsa-miR-17-5p, hsa-miR-181a-5p, hsa-miR-185-5p, hsa-miR-186-5p, hsa-miR-195-5p, hsa-miR-197-3p, hsa-miR-199a-3p, hsa-miR-199a-5p, hsa-miR-19b-1-5p, hsa-miR-200b-3p, hsa-miR-200c-3p, hsa-miR-203a-3p, hsa-miR-205-3p, hsa-miR-205-5p, hsa-miR-206, hsa-miR-20a-5p, hsa-miR-20b-5p, hsa-miR-21-5p, hsa-miR-296-5p, hsa-miR-297, hsa-miR-299-3p,
hsa-miR-29a-3p, hsa-miR-29b-3p, hsa-miR-29c-3p, hsa-miR-302d-3p, hsa-miR-3126-5p, hsa-miR-3149, hsa-miR-3163, hsa-miR-320a-3p, hsa-miR-329-3p, hsa-miR-330-3p, hsa-miR-335-5p, hsa-miR-34a-5p, hsa-miR-34b-3p, hsa-miR-361-5p, hsa-miR-362-3p, hsa-miR-363-5p, hsa-miR-3646, hsa-miR-3654, hsa-miR-3662, hsa-miR-369-3p, hsa-miR-3690, hsa-miR-372-3p, hsa-miR-373-3p, hsa-miR-374a-5p, hsa-miR-374b-3p,
hsa-miR-374b-5p, hsa-miR-378a-3p, hsa-miR-378b, hsa-miR-378c, hsa-miR-378d, hsa-miR-378e, hsa-miR-378f, hsa-miR-378h, hsa-miR-378i, hsa-miR-383-5p, hsa-miR-3924, hsa-miR-3925-3p, hsa-miR-3941, hsa-miR-410-3p, hsa-miR-411-5p, hsa-miR-422a, hsa-miR-423-3p, hsa-miR-424-5p, hsa-miR-4254, hsa-miR-4263, hsa-miR-429, hsa-miR-4423-5p, hsa-miR-4438, hsa-miR-4483, hsa-miR-4497,
hsa-miR-451b, hsa-miR-4524a-5p, hsa-miR-4524b-5p, hsa-miR-455-5p, hsa-miR-4645-5p, hsa-miR-4673, hsa-miR-4715-3p, hsa-miR-4719, hsa-miR-4735-5p, hsa-miR-4775, hsa-miR-4789-5p, hsa-miR-4799-5p, hsa-miR-495-3p, hsa-miR-497-5p, hsa-miR-503-5p, hsa-miR-504-5p, hsa-miR-515-5p, hsa-miR-5193, hsa-miR-519e-5p, hsa-miR-520g-3p, hsa-miR-520h, hsa-miR-548aa, hsa-miR-548ap-3p, hsa-miR-548as-3p, hsa-miR-548at-3p,
hsa-miR-548ay-3p, hsa-miR-548t-3p, hsa-miR-567, hsa-miR-568, hsa-miR-5682, hsa-miR-5688, hsa-miR-5692a, hsa-miR-5692b, hsa-miR-5692c, hsa-miR-5694, hsa-miR-576-5p, hsa-miR-590-3p, hsa-miR-598-5p, hsa-miR-603, hsa-miR-646, hsa-miR-6501-5p, hsa-miR-660-3p, hsa-miR-670-5p, hsa-miR-6740-3p, hsa-miR-6745, hsa-miR-6748-5p, hsa-miR-6756-5p, hsa-miR-6759-5p, hsa-miR-6766-5p, hsa-miR-6769a-5p,
hsa-miR-6769b-5p, hsa-miR-6793-5p, hsa-miR-6837-3p, hsa-miR-6838-5p, hsa-miR-6870-3p, hsa-miR-6871-3p, hsa-miR-6872-3p, hsa-miR-6873-5p, hsa-miR-6875-5p, hsa-miR-7-1-3p, hsa-miR-7-2-3p, hsa-miR-7151-3p, hsa-miR-718, hsa-miR-744-3p, hsa-miR-766-3p, hsa-miR-8485, hsa-miR-9-5p, hsa-miR-93-5p, hsa-miR-942-3p, hsa-miR-942-5p, hsa-miR-95-5p
